Organism: Rattus norvegicus
Source: Rat Genome Database disease ontology annotations
Evidence codes: IDA direct assay; IEP expression pattern; ISO sequence orthology

Genes annotated directly (182):
- Tert: ISO from ClinVar PMID:28492532
- RT1-Bb: susceptibility, ISO PMID:17194971
- Chek2: ISO from ClinVar PMID:10617473
- Atm (ATM serine/threonine kinase): ISO from ClinVar PMID:17344846
- Cubn: ISO from ClinVar PMID:25741868
- Bmpr1a: ISO from ClinVar PMID:22703879
- Col1a2: ISO from ClinVar PMID:21520333
- Col17a1: ISO from ClinVar PMID:16199547
- St3gal5: ISO from ClinVar PMID:28492532
- Kit: ISO from ClinVar PMID:25741868
- Slc22a5: ISO from ClinVar PMID:15714519
- Casp3: IEP PMID:17394799
- Apoa2: IEP PMID:1466661
- Mpo (myeloperoxidase): ISO from ClinVar PMID:15108282
- Apc: ISO from ClinVar PMID:1316610
- Card11: ISO from ClinVar PMID:17576681
- Cd40: treatment, ISO PMID:16756463
- Sod1: ISO from CTD PMID:19914224 | treatment, IDA PMID:22476324
- Acadvl: ISO from ClinVar PMID:14517516
- Ugt1a1: IEP PMID:14620509
- Cs (citrate synthase): IDA PMID:15817832
- Kcnq1: ISO from ClinVar PMID:10560595
- Igf1r: IEP PMID:17447016
- Kdm5c (lysine demethylase 5C): ISO from ClinVar PMID:25741868
- Brca1: ISO from ClinVar PMID:25741868
- Casr: ISO from ClinVar PMID:28492532
- Col11a2: ISO from ClinVar PMID:15922184
- Col1a1: ISO from ClinVar PMID:11113887
- Clpb: ISO from ClinVar PMID:25597511
- Pon1: ISO from CTD PMID:14678291
- Eno3: ISO from ClinVar PMID:25741868
- Duox2: ISO from ClinVar PMID:25741868
- mt-Co1: ISO from ClinVar PMID:15647368
- Siae: ISO from ClinVar PMID:17576681
- Gjb2: ISO from ClinVar PMID:10204859
- Scn4a: ISO from ClinVar PMID:1310898
- Msh6: ISO from ClinVar PMID:17531815
- Plec: ISO from ClinVar PMID:25741868
- Nrxn1: ISO from ClinVar PMID:25741868
- Shank3 (SH3 and multiple ankyrin repeat domains 3): ISO from ClinVar PMID:25188300
- Ctnna1: ISO from ClinVar PMID:28492532
- Mitf: ISO from ClinVar PMID:25741868
- Gfer: ISO from ClinVar PMID:25741868
- Col6a3: ISO from ClinVar PMID:28492532
- Pcsk1: IEP PMID:15291740; IEP PMID:16497799
- Mb: IEP PMID:25098716
- Aqp1: ISO from CTD PMID:12621104
- Flna (filamin A): ISO from ClinVar PMID:25741868
- Fbn1: ISO from ClinVar PMID:24033266
- Tmem126b: ISO from ClinVar PMID:25741868
- Spink1 (serine peptidase inhibitor, Kazal type 1): ISO from ClinVar PMID:17003641
- Tshr: ISO from CTD PMID:7800007
- Samd9: ISO from ClinVar PMID:28492532
- Col12a1: ISO from ClinVar PMID:25741868
- Sucla2: ISO from ClinVar PMID:25741868
- Ucp3: IEP PMID:17012607
- Hmox1: treatment, IEP PMID:23623788
- Cab39: IEP PMID:18669938
- Dicer1: ISO from ClinVar PMID:19556464
- Smarcal1 (SNF2 related chromatin remodeling annealing helicase 1): ISO from ClinVar PMID:25741868
- Cdkn2a: ISO from ClinVar PMID:10070944
- Cp: IEP PMID:18210749
- Apoc3: IDA PMID:8429259
- Pole: ISO from ClinVar PMID:24033266
- Mthfr: IEP PMID:7990714
- Itgam (integrin subunit alpha M): ISO from ClinVar PMID:16199547
- Cartpt: ISO from CTD PMID:12395121
- Alb: ISO from ClinVar PMID:12099390
- Col5a2: ISO from ClinVar PMID:28492532
- Kdm1a: ISO from ClinVar PMID:25741868
- Mcm7: IEP PMID:17394799
- Wrn (WRN RecQ like helicase): ISO from ClinVar PMID:25741868
- Acads: ISO from ClinVar PMID:19800078
- Palb2: ISO from ClinVar PMID:25186627
- Pepd: ISO from ClinVar PMID:12384772
- Slc39a13: ISO from ClinVar PMID:28492532
- Scn11a: ISO from ClinVar PMID:25741868
- Col5a1: ISO from ClinVar PMID:19344236
- Opa3: ISO from ClinVar PMID:25741868
- Rad50: ISO from ClinVar PMID:16385572
- Notch3 (notch receptor 3): ISO from ClinVar PMID:26467025
- Dsp: ISO from ClinVar PMID:25741868
- Ttr: ISO from ClinVar PMID:10772944
- Anxa5: IEP PMID:9022675
- Nlrp3: ISO from ClinVar PMID:11687797
- Kif11: ISO from ClinVar PMID:28492532
- Brca2: ISO from ClinVar PMID:25741868
- Nhej1: ISO from ClinVar PMID:28492532
- Ano5: ISO from ClinVar PMID:21186264
- Npr2: ISO from ClinVar PMID:28492532
- Anxa2: IEP PMID:9022675
- Plod3: ISO from ClinVar PMID:28492532
- Cln8: ISO from ClinVar PMID:28492532
- Fanca: ISO from ClinVar PMID:25741868
- Stat2 (signal transducer and activator of transcription 2): ISO from ClinVar PMID:28492532
- Map2k2: ISO from ClinVar PMID:17366577
- Fbn2: ISO from ClinVar PMID:28492532
- Kcnq2: ISO from ClinVar PMID:25741868
- Spg11: ISO from ClinVar PMID:18079167
- Msh2: ISO from ClinVar PMID:25741868
- Tsc2: ISO from ClinVar PMID:25741868
- Adipoq: IEP PMID:17161219
- H1f4: ISO from ClinVar PMID:23945933
- Ngly1: ISO from ClinVar PMID:28492532
- Pold1: ISO from ClinVar PMID:25741868
- Lrba: ISO from ClinVar PMID:28492532
- Cdh1: ISO from ClinVar PMID:20921021
- Lzts1: ISO from ClinVar PMID:28492532
- Gins1: ISO from ClinVar PMID:28492532
- Il10 (interleukin 10): IEP PMID:24534949; ISO PMID:21474590
- Slc6a8: ISO from ClinVar PMID:25741868
- Col3a1: ISO from ClinVar PMID:20301667
- Bdh1 (3-hydroxybutyrate dehydrogenase 1): IEP PMID:3422549
- Arsl: ISO from ClinVar PMID:17576681
- Acadm: ISO from ClinVar PMID:11346377
- Fancg: ISO from ClinVar PMID:25741868
- Mylk: ISO from ClinVar PMID:25741868
- Pms2: ISO from ClinVar PMID:17576681
- Anxa1: IEP PMID:9022675
- Stat1: ISO from ClinVar PMID:28492532
- Opn1sw: ISO from ClinVar PMID:28492532
- Serpina1: ISO from ClinVar PMID:10194472
- Gsr: ISO from CTD PMID:19914224 | treatment, IEP PMID:25242845
- Acadsb: ISO from ClinVar PMID:28492532
- Serpina7: IEP PMID:2505856
- Thrb: ISO from ClinVar PMID:10710882
- Gaa: ISO from ClinVar PMID:18414213
- Fpr1: ISO from ClinVar PMID:28492532
- Nr1d1: IEP PMID:1315530
- Triobp: ISO from ClinVar PMID:24033266
- Brip1: ISO from ClinVar PMID:16280053
- Dsg2 (desmoglein 2): ISO from ClinVar PMID:23861362
- Cacna1a: ISO from ClinVar PMID:16325861
- Serpine1: ISO PMID:14512089
- Slc9a1: IEP PMID:12039959
- Rint1: ISO from ClinVar PMID:28492532
- Dmd: ISO from ClinVar PMID:25741868
- Atp7b: ISO from ClinVar PMID:10453196
- Apoa1 (apolipoprotein A1): IDA PMID:1466661
- Alms1: ISO from ClinVar PMID:25741868
- Ankzf1: ISO from ClinVar PMID:28492532
- Ryr1: ISO from ClinVar PMID:25741868
- Gabra1: ISO from ClinVar PMID:28492532
- Pnkp: ISO from ClinVar PMID:17576681
- Trnt1: ISO from ClinVar PMID:28492532
- Whrn: ISO from ClinVar PMID:21569298
- Ppargc1a: IEP PMID:18669938
- Stk11: IEP PMID:18669938; ISO from ClinVar PMID:24033266
- Ryr2: ISO from ClinVar PMID:12459180
- Gpx1: IDA PMID:19914224; ISO from CTD PMID:19914224
- Scn1b: ISO from ClinVar PMID:28492532
- Pnpla6: ISO from ClinVar PMID:25741868
- Itgb2: ISO from ClinVar PMID:28492532
- Myh11: ISO from ClinVar PMID:25741868
- Rfxank: ISO from ClinVar PMID:28492532
- Dync1h1: ISO from ClinVar PMID:28492532
- Map2k1: ISO from ClinVar PMID:17366577
- Blm: ISO from ClinVar PMID:25741868
- Nlrp12: ISO from ClinVar PMID:28492532
- Aire (autoimmune regulator): ISO from ClinVar PMID:18682433
- Nod2: ISO from ClinVar PMID:11385576
- Cat: IEP PMID:19914224; ISO from CTD PMID:23391542
- Dnmt3a: ISO from ClinVar PMID:28492532
- Ank2: ISO from ClinVar PMID:25650408
- Pdgfra: ISO from ClinVar PMID:25741868
- Sdha: ISO from ClinVar PMID:28492532
- Lrsam1: ISO from ClinVar PMID:25741868
- Ctsl: IEP PMID:19777444
- Sod2: ISO from CTD PMID:19914224
- Dnmt1: ISO from ClinVar PMID:28492532
- Pfkm: ISO from ClinVar PMID:25741868
- Mccc2: ISO from ClinVar PMID:25741868
- Dnajb6: ISO from ClinVar PMID:17576681
- Col4a1 (collagen type IV alpha 1 chain): ISO from ClinVar PMID:17078022
- Cebpa: ISO from ClinVar PMID:14726504
- Nf1: ISO from ClinVar PMID:10712197
- Vim: IEP PMID:17306450
- Elp1: ISO from ClinVar PMID:28492532
- Slc34a1: IEP PMID:10098486
- Met: ISO from ClinVar PMID:24728327
- Hars1: ISO from ClinVar PMID:28492532
- Stra6 (signaling receptor and transporter of retinol STRA6): ISO from ClinVar PMID:19839040

Genes annotated directly: ISO from ClinVar (18):
Arid2, Ash1l, Capn3, Chmp2b, Ddx3x, Eef2, Gfap, Hspb1, Oxa1l, Pnpla3, Polg, Sash3, Scaf1, Syne4, Syt12, Tcf4, Utrn, Zfp469

Further genes annotated to more specific terms (63):
Adrb2 Alpl Arid5b B3gnt2 Btnl2 C4a C4b Ca1 Cacna1s Ccl2 Cd4 Cd40lg Ctla4 Cyp1a1 Eng Esr2 Fas Fkbp1b Gc Gstp1 Icam1 Ifih1 Ifng Igf1 Il13
Il17a Il18 Il1a Il1b Il1rn Il2 Il23r Il3 Il4 Il6 Il6r Itgb3 Kif1a Lta mt-Cytb Ogg1 Pdcd1 Pparg Ptgs2 Ptpn22 Rnaset2 Rspo4 RT1-Ba RT1-CE13 RT1-Db1
Scd Stat4 Stat6 Tg Tgfb1 Tnf Tnfrsf8 Tnfsf8 Tp53 Tpo Tshb Vdr Vegfa

Disease: hyperthyroidism
A thyroid gland disease that involves an over production of thyroid hormone.
Identifier: DOID:7998
Synonyms: hyperthyroid; overactive thyroid; primary hyperthyroidism
Parent terms: is a thyroid gland disease
Child terms with annotated genes: nonautoimmune hyperthyroidism (1); familial gestational hyperthyroidism (1); selective pituitary thyroid hormone resistance (1); Graves' disease (72); thyrotoxicosis (6)
